# signal transduction

Organism: Escherichia coli K-12
Source: Gene Ontology annotations
Aspect: biological process
Evidence codes: EXP inferred from experiment; IBA biological aspect of ancestor; IDA direct assay; IEA electronic annotation; IMP mutant phenotype; RCA reviewed computational analysis; TAS traceable author statement

The cellular process in which a signal is conveyed to trigger a change in the activity or state of a cell. Signal transduction begins with reception of a signal (e.g. a ligand binding to a receptor or receptor activation by a stimulus such as light), or for signal transduction in the absence of ligand, signal-withdrawal or the activity of a constitutively active receptor. Signal transduction ends with regulation of a downstream cellular process, e.g. regulation of transcription or regulation of a metabolic process. Signal transduction covers signaling from receptors located on the surface of the cell and signaling via molecules located within the cell. For signaling between cells, signal transduction is restricted to events at and within the receiving cell.

Genes annotated directly (34):
- rstB (sensor histidine kinase RstB): acts upstream of or within, IDA PMID:15522865 | involved in, IEA
- glrK (histidine kinase GlrK): acts upstream of or within, IDA PMID:15522865 | involved in, IEA
- dcuS (sensor histidine kinase DcuS): acts upstream of or within, IDA PMID:12167640
- narQ (sensor histidine kinase NarQ): acts upstream of or within, IMP PMID:8501030 | involved in, IEA; IBA
- aer (aerotaxis receptor): acts upstream of or within, IMP PMID:10844669 | involved in, IEA
- baeS (sensor histidine kinase BaeS): acts upstream of or within, IDA PMID:8282725 | involved in, IEA
- cheY (chemotaxis protein CheY): acts upstream of or within, IDA PMID:3280143
- rcsF (sensor lipoprotein RcsF): acts upstream of or within, EXP PMID:16166540 | involved in, IEA
- hprS (sensor histidine kinase HprS): involved in, IEA; RCA PMID:9205844
- phoR (sensor histidine kinase PhoR): acts upstream of or within, IDA PMID:2693738 | involved in, IEA
- CheA(L): acts upstream of or within, IDA PMID:3280143
- qseC (sensor histidine kinase QseC): acts upstream of or within, RCA PMID:11929534 | involved in, IEA
- cpxA (sensor histidine kinase CpxA): involved in, TAS PMID:22092948; IEA
- arcB (sensor histidine kinase ArcB): acts upstream of or within, IDA PMID:1512197 | involved in, IEA
- kdpD (sensor histidine kinase KdpD): involved in, IDA PMID:8276778; IDA PMID:9099740; IEA
- suhB (Nus factor SuhB): involved in, IBA
- tsr (methyl-accepting chemotaxis protein Tsr): involved in, IMP PMID:21803986; IEA
- zraS (sensor histidine kinase ZraS): acts upstream of or within, IDA PMID:15522865 | involved in, IEA; IBA
- basS (sensor histidine kinase BasS): acts upstream of or within, IDA PMID:8282725 | involved in, IEA
- pyrS (sensor histidine kinase PyrS): acts upstream of or within, IMP PMID:23222720 | involved in, IBA
- cheB (protein-glutamate methylesterase/protein glutamine deamidase): acts upstream of or within, IDA PMID:2188960; IDA PMID:3280143 | involved in, IBA; IEA
- narX (sensor histidine kinase NarX): acts upstream of or within, IDA PMID:8473280 | involved in, IEA; IBA
- btsS (high-affinity pyruvate receptor): involved in, IMP PMID:22685278; IBA; RCA PMID:22685278
- atoS (sensor histidine kinase AtoS): acts upstream of or within, IDA PMID:16153782; IDA PMID:18534200 | involved in, IEA; IBA
- barA (sensor histidine kinase BarA): acts upstream of or within, EXP PMID:1574005 | involved in, IEA
- evgS (sensor histidine kinase EvgS): acts upstream of or within, IDA PMID:9535079 | involved in, IEA
- cheW (chemotaxis protein CheW): acts upstream of or within, IDA PMID:1326408; IDA PMID:3553150 | involved in, IEA; IBA
- glnL (protein histidine kinase NtrB): involved in, IEA; IBA
- envZ (sensor histidine kinase EnvZ): acts upstream of or within, IDA PMID:2558046; IDA PMID:2668953 | involved in, IEA
- prc (tail-specific protease): involved in, IBA
- uhpB (sensor histidine kinase UhpB): acts upstream of or within, IDA PMID:11739766; IMP PMID:3042748 | involved in, IBA
- phoQ (sensor histidine kinase PhoQ): acts upstream of or within, IMP PMID:10464230; IDA PMID:15522865 | involved in, IEA
- cusS (sensor histidine kinase CusS): acts upstream of or within, IDA PMID:15522865; IDA PMID:30530842 | involved in, IEA
- trg (methyl-accepting chemotaxis protein Trg): acts upstream of or within, IMP PMID:370826; IMP PMID:8876172 | involved in, IEA

Genes annotated directly: involved in, IEA (7):
- tar (methyl-accepting chemotaxis protein Tar)
- rcsC (histidine kinase RcsC)
- tap (methyl-accepting chemotaxis protein Tap)
- pdeK (c-di-GMP phosphodiesterase PdeK)
- torS (sensor histidine kinase TorS)
- creC (sensory histidine kinase CreC)
- dgcN (diguanylate cyclase DgcN)

Further genes annotated to more specific terms (46):
- arcA (DNA-binding transcriptional dual regulator ArcA)
- atoC (DNA-binding transcriptional activator/ornithine decarboxylase inhibitor AtoC)
- baeR (DNA-binding transcriptional activator BaeR)
- basR (DNA-binding transcriptional dual regulator BasR)
- bluF (blue light- and temperature-regulated antirepressor BluF)
- btsR (DNA-binding transcriptional dual regulator BtsR)
- cadC (DNA-binding transcriptional activator CadC)
- cheR (chemotaxis protein methyltransferase)
- cpxR (DNA-binding transcriptional dual regulator CpxR)
- creB (DNA-binding transcriptional regulator CreB)
- cusR (DNA-binding transcriptional activator CusR)
- dcuR (DNA-binding transcriptional activator DcuR)
- dpiA (DNA-binding transcriptional dual regulator DpiA)
- dpiB (sensor histidine kinase DpiB)
- evgA (DNA-binding transcriptional activator EvgA)
- fecA (ferric citrate outer membrane transporter)
- fecR (ferric citrate regulator FecR)
- fimZ (LuxR family transcriptional regulator FimZ)
- glnG (DNA-binding transcriptional dual regulator NtrC)
- glrR (DNA-binding transcriptional activator GlrR)
- hprR (DNA-binding transcriptional dual regulator HprR)
- igaA (inner membrane protein involved in phosphorelay system)
- kdpE (DNA-binding transcriptional dual regulator KdpE)
- narL (DNA-binding transcriptional dual regulator NarL)
- narP (DNA-binding transcriptional dual regulator NarP)
- norR (DNA-binding transcriptional dual regulator NorR)
- ompR (DNA-binding transcriptional dual regulator OmpR)
- phoB (DNA-binding transcriptional dual regulator PhoB)
- phoP (DNA-binding transcriptional dual regulator PhoP)
- phr (deoxyribodipyrimidine photolyase)
- proP (osmolyte:H(+) symporter ProP)
- proQ (RNA chaperone ProQ)
- prpR (DNA-binding transcriptional dual regulator PrpR)
- pyrR (DNA-binding transcriptional activator PyrR)
- qseB (DNA-binding transcriptional activator QseB)
- rcsB (DNA-binding transcriptional activator RcsB)
- rcsD (RcsD phosphotransferase)
- rssB (regulator of RpoS)
- rstA (DNA-binding transcriptional regulator RstA)
- torR (DNA-binding transcriptional dual regulator TorR)
- uhpA (DNA-binding transcriptional activator UhpA)
- uhpC (inner membrane protein sensing glucose-6-phosphate)
- uvrY (DNA-binding transcriptional activator UvrY)
- ygeH (putative transcriptional regulator YgeH)
- yqeI (putative transcriptional regulator YqeI)
- zraR (DNA-binding transcriptional activator ZraR)

Identifier: GO:0007165
Parent terms: is a cellular process; is a regulation of cellular process; part of cell communication; part of signaling; part of cellular response to stimulus
Child terms with annotated genes: phototransduction (1); signal transduction involved in regulation of gene expression (3); intracellular signal transduction (76)
